Organism: Sus scrofa
Source: Gene Ontology annotations
Aspect: biological process
Evidence codes: IEA electronic annotation

Genes annotated directly (3):
- GATA3 (GATA binding protein 3): involved in, IEA
- RBP4 (retinol binding protein 4): involved in, IEA
- LHX1 (LIM homeobox 1): involved in, IEA

Further genes annotated to more specific terms (3):
- NIPBL (NIPBL cohesin loading factor)
- STRA6 (signaling receptor and transporter of retinol STRA6)
- WNT7A (Wnt family member 7A)

GO term: uterus development
The reproductive developmental process whose specific outcome is the progression of the uterus over time, from its formation to the mature structure.
Identifier: GO:0060065
Parent terms: is a animal organ development; is a reproductive structure development
Child terms with annotated genes: uterine epithelium development (1); uterus morphogenesis (3)
